Disease: congenital stationary night blindness autosomal dominant 2
Species: Drosophila melanogaster
Database: Alliance of Genome Resources disease annotations
Description: A congenital stationary night blindness characterized by autosomal dominant inheritance that has material basis in heterozygous mutation in the PDE6B gene on chromosome 4p16.
Identifier: DOID:0110863
Synonyms: congenital stationary night blindness, Rambusch type; CSNBAD2
Parent terms: is a congenital stationary night blindness; is a autosomal dominant disease
Evidence codes: IEA electronic annotation

Associated genes (1):
- Pde6 (Phosphodiesterase 6): implicated via orthology, IEA based on PDE6B (Hsa), Pde6b (Mmu)
